Organism: Homo sapiens
Source: Enrichr library BioPlex 2017
Set type: proteins that physically interact with the named protein or belong to its complex
Resource: http://bioplex.hms.harvard.edu/

Genes (10):
DEFA5, ENPP6, IL17RA, KLHL22, PFDN4, TRIML2, VWCE, WWOX, XAGE1A, ZNF576

Gene set: ZBTB33
